# Shiny Skin MP:0001196

Organism: Mus musculus
Source: Enrichr library MGI Mammalian Phenotype Level 4 2024
Set type: genes associated with a phenotype
Resource: http://www.informatics.jax.org/

Genes (20):
- Abca12 (ATP-binding cassette, sub-family A member 12)
- Alox12b (arachidonate 12-lipoxygenase, 12R type)
- Casp14 (caspase 14)
- Chuk (conserved helix-loop-helix ubiquitous kinase)
- Ctsl (cathepsin L)
- CYP4F22
- Dgat2 (diacylglycerol O-acyltransferase 2)
- Elovl1 (ELOVL fatty acid elongase 1)
- Elovl4 (ELOVL fatty acid elongase 4)
- Fst (follistatin)
- Hr (Hr, lysine demethylase and nuclear receptor corepressor)
- Irf6 (interferon regulatory factor 6)
- Pnpla1 (patatin-like phospholipase domain containing 1)
- Ptges3 (prostaglandin E synthase 3)
- Rarg (retinoic acid receptor, gamma)
- Sfn (stratifin)
- Slc27a4 (solute carrier family 27 (fatty acid transporter), member 4)
- St14 (suppression of tumorigenicity 14 (colon carcinoma))
- TP63
- Zfp750 (zinc finger protein 750)
